Organism: Homo sapiens
Source: Harmonizome dataset GeneRIF Biological Term Annotations
Set type: biological term
Association: gene-biological term associations from literature-supported statements describing functions of genes
Measurement: association by literature curation

Genes (93):
- AATF (apoptosis antagonizing transcription factor)
- ATF3 (activating transcription factor 3)
- ATM (ATM serine/threonine kinase)
- ATR (ATR checkpoint kinase)
- AURKB (aurora kinase B)
- BCL2 (BCL2 apoptosis regulator)
- BRCA1 (BRCA1 DNA repair associated)
- BRCA2 (BRCA2 DNA repair associated)
- BTG3 (BTG anti-proliferation factor 3)
- CASP7 (caspase 7)
- CCNB1 (cyclin B1)
- CDC14B (cell division cycle 14B)
- CDC20 (cell division cycle 20)
- CDC25A (cell division cycle 25A)
- CDC25B (cell division cycle 25B)
- CDK1 (cyclin dependent kinase 1)
- CDK2 (cyclin dependent kinase 2)
- CDKN1A (cyclin dependent kinase inhibitor 1A)
- CHEK1 (checkpoint kinase 1)
- CHEK2 (checkpoint kinase 2)
- CLSPN (claspin)
- CSNK2B (casein kinase 2 beta)
- DDB1 (damage specific DNA binding protein 1)
- DTL (denticleless E3 ubiquitin protein ligase adapter)
- E2F1 (E2F transcription factor 1)
- E2F6 (E2F transcription factor 6)
- EGF (epidermal growth factor)
- ERRFI1 (ERBB receptor feedback inhibitor 1)
- FANCD2 (FA complementation group D2)
- FANCM (FA complementation group M)
- FBXO6 (F-box protein 6)
- FEM1B (fem-1 homolog B)
- FHIT (fragile histidine triad diadenosine triphosphatase)
- GDE1 (glycerophosphodiester phosphodiesterase 1)
- H2AX (H2A.X variant histone)
- HAVCR1 (hepatitis A virus cellular receptor 1)
- HDAC1 (histone deacetylase 1)
- HDAC3 (histone deacetylase 3)
- HSP90AA1 (heat shock protein 90 alpha family class A member 1)
- ITGA6 (integrin subunit alpha 6)
- ITGAV (integrin subunit alpha V)
- LATS2 (large tumor suppressor kinase 2)
- LRRK2 (leucine rich repeat kinase 2)
- MAD2L1 (mitotic arrest deficient 2 like 1)
- MAPK14 (mitogen-activated protein kinase 14)
- MAPKAPK2 (MAPK activated protein kinase 2)
- MAPT (microtubule associated protein tau)
- MCL1 (MCL1 apoptosis regulator, BCL2 family member)
- MCM3 (minichromosome maintenance complex component 3)
- MCPH1 (microcephalin 1)
- MIR424 (microRNA 424)
- MLH1 (mutL homolog 1)
- MRE11 (MRE11 double strand break repair nuclease)
- MSH6 (mutS homolog 6)
- MUTYH (mutY DNA glycosylase)
- MYB (MYB proto-oncogene, transcription factor)
- MYC (MYC proto-oncogene, bHLH transcription factor)
- NBN (nibrin)
- NPM1 (nucleophosmin 1)
- PARP1 (poly(ADP-ribose) polymerase 1)
- PCNA (proliferating cell nuclear antigen)
- PCNT (pericentrin)
- PDK1 (pyruvate dehydrogenase kinase 1)
- PIM1 (Pim-1 proto-oncogene, serine/threonine kinase)
- PLK1 (polo like kinase 1)
- POLA1 (DNA polymerase alpha 1, catalytic subunit)
- POLK (DNA polymerase kappa)
- PPP2CB (protein phosphatase 2 catalytic subunit beta)
- PPP2R1A (protein phosphatase 2 scaffold subunit Aalpha)
- PPP5C (protein phosphatase 5 catalytic subunit)
- PRKDC (protein kinase, DNA-activated, catalytic subunit)
- PTEN (phosphatase and tensin homolog)
- RAD17 (RAD17 checkpoint clamp loader component)
- RAD51 (RAD51 recombinase)
- RASSF1 (Ras association domain family member 1)
- RB1 (RB transcriptional corepressor 1)
- RBBP8 (RB binding protein 8, endonuclease)
- RPA1 (replication protein A1)
- RPS6KA1 (ribosomal protein S6 kinase A1)
- RRM1 (ribonucleotide reductase catalytic subunit M1)
- SRC (SRC proto-oncogene, non-receptor tyrosine kinase)
- STAT3 (signal transducer and activator of transcription 3)
- SYK (spleen associated tyrosine kinase)
- TIPIN (TIMELESS interacting protein)
- TLK1 (tousled like kinase 1)
- TOP1 (DNA topoisomerase I)
- TOPBP1 (DNA topoisomerase II binding protein 1)
- TP53 (tumor protein p53)
- TP73 (tumor protein p73)
- TTK (TTK protein kinase)
- USP1 (ubiquitin specific peptidase 1)
- WEE1 (WEE1 G2 checkpoint kinase)
- ZEB1 (zinc finger E-box binding homeobox 1)

Gene list: chk1
